APOBEC4 (Homo sapiens): relations recorded in MSigDB transcription factor motif sets

APOBEC4 has its expression controlled by FOXO4; MIF; MYOD1; POU2F1; RFX1; TAL1; TCF3; TCF4.